karyogamy
Arabidopsis thaliana, Gene Ontology annotations

The creation of a single nucleus from multiple nuclei as a result of fusing the lipid bilayers that surround each nuclei.

Identifier: GO:0000741
Synonyms: nuclear fusion; nuclear fusion during karyogamy
Parent terms: is a nucleus organization; is a organelle fusion
Child terms with annotated genes: polar nucleus fusion (30)
Aspect: biological process
Evidence codes: IMP mutant phenotype

Genes annotated directly (9):
- NFD2 (Ribonuclease III family protein): involved in, IMP PMID:16698901
- HMG (high mobility group): involved in, IMP PMID:16698901
- NFD4 (Major facilitator superfamily protein): involved in, IMP PMID:16698901
- NFD6 (nuclear fusion defective 6): involved in, IMP PMID:16698901
- HMGB6 (high-mobility group box 6): involved in, IMP PMID:16698901
- NFD5 (pentatricopeptide (PPR) repeat-containing protein): involved in, IMP PMID:16698901
- AT1G76110 (HMG (high mobility group) box protein with ARID/BRIGHT DNA-binding domain-containing protein): involved in, IMP PMID:16698901
- NFD1 (Ribosomal protein L21): acts upstream of or within, IMP PMID:16698901
- NFD3 (Ribosomal L18p/L5e family protein): involved in, IMP PMID:16698901

Further genes annotated to more specific terms (21):
AT5G23405, BLH1, CPSF73-II, EDA24, EDA25, EDA30, EDA31, EDA32, EDA34, EDA35, EDA36, EDA39, EDA40, EDA41, GFA2, IND, MEE23, NOP10, SBP2, SYCO ARATH, WDR55
